Set: PMC9727756-media-2.pdf-413-PTK2 PTK2
Species: Homo sapiens
Database: Enrichr library Rummagene kinases
Study: PMC9727756
Set type: gene sets mined from supplementary tables of open-access papers
Resource: https://rummagene.com/

Genes (41):
AASS, ASPRV1, BAZ1B, C1GALT1, CARS2, CCDC7, CCM2, CNOT10, CNOT11, DARS2, EPGN, FEV, FMOD, GOLGA4, GRHPR, GTF2A1, HEMK1, HUNK, KLHL41, LMNTD2, MEA1, NDUFB10, NDUFS4, NFE2L3, NFYB,
NME9, PDE7A, POLD2, PRRT4, PSMB5, SFRP4, SGF29, SLC35F2, SLC39A9, SMS, SOX12, STIM1, TREH, TRPS1, TUBGCP2, UBASH3A
